# Ski complex

Organism: Xenopus tropicalis
Source: Gene Ontology annotations
Aspect: cellular component
Evidence codes: IBA biological aspect of ancestor; IEA electronic annotation; ISS sequence or structural similarity

A protein complex that regulates RNA degradation by the exosome complex. In Saccharomyces the complex has a heterotetrameric stoichiometry consisting of one copy each of Ski2p and Ski3 and two copies of Ski8p.

Genes annotated directly (3):
- skic8 (SKI8 subunit of superkiller complex): part of, ISS
- skic3 (SKI3 subunit of superkiller complex): part of, IEA; IBA
- skic2 (SKI2 subunit of superkiller complex): part of, IBA

Identifier: GO:0055087
Parent terms: is a protein-containing complex; part of cytoplasm
